TAX1BP1
Homo sapiens, miEAA, miRTarBase mature

microRNAs (21):
- hsa-miR-20b-5p
- hsa-miR-500a-5p
- hsa-miR-130b-3p
- hsa-miR-4422
- hsa-miR-526b-3p
- hsa-miR-6797-3p
- hsa-miR-20a-5p
- hsa-miR-7844-5p
- hsa-miR-519b-3p
- hsa-miR-143-5p
- hsa-miR-519c-3p
- hsa-miR-519a-3p
- hsa-miR-106a-5p
- hsa-miR-2681-5p
- hsa-miR-6801-5p
- hsa-miR-93-5p
- hsa-miR-6076
- hsa-miR-545-5p
- hsa-miR-519d-3p
- hsa-miR-17-5p
- hsa-miR-106b-5p
